Organism: Homo sapiens
Source: miEAA, miRBase Seed family mature

microRNAs (1):
- hsa-miR-508-3p

microRNA set: GAUUGUA
